# SSRP1

Organism: Homo sapiens
Source: miEAA, miRTarBase mature

microRNAs (29):
- hsa-miR-1301-3p
- hsa-miR-15a-5p
- hsa-miR-15b-5p
- hsa-miR-16-5p
- hsa-miR-193b-3p
- hsa-miR-195-5p
- hsa-miR-208a-3p
- hsa-miR-208b-3p
- hsa-miR-20a-5p
- hsa-miR-211-5p
- hsa-miR-212-5p
- hsa-miR-23a-3p
- hsa-miR-23b-3p
- hsa-miR-25-3p
- hsa-miR-3189-3p
- hsa-miR-3200-3p
- hsa-miR-362-5p
- hsa-miR-424-5p
- hsa-miR-4424
- hsa-miR-450a-1-3p
- hsa-miR-4747-5p
- hsa-miR-497-5p
- hsa-miR-499a-5p
- hsa-miR-500b-5p
- hsa-miR-5196-5p
- hsa-miR-6828-5p
- hsa-miR-6838-5p
- hsa-miR-922
- hsa-miR-92b-3p
